Organism: Saccharomyces cerevisiae S288C
Source: Saccharomyces Genome Database phenotype annotations

Genes whose perturbation gives this phenotype (10):
- ADH4 (alcohol dehydrogenase ADH4): null, heterozygous diploid, systematic mutation set PMID:14718172
- ATG16 (Atg16p): null, heterozygous diploid, systematic mutation set PMID:14718172
- GCR1 (transcription regulator GCR1): null, heterozygous diploid, systematic mutation set PMID:14718172
- GPN3 (putative signal sequence-binding GTPase GPN3): null, heterozygous diploid, systematic mutation set PMID:14718172
- PGC1 (phosphatidylglycerol phospholipase): null, heterozygous diploid, systematic mutation set PMID:14718172
- POP1 (ribonuclease P/MRP protein subunit POP1): null, heterozygous diploid, systematic mutation set PMID:14718172
- POP4 (RNase P/RNase MRP complex subunit): null, heterozygous diploid, systematic mutation set PMID:14718172
- SDH1 (succinate dehydrogenase flavoprotein subunit SDH1): null, heterozygous diploid, systematic mutation set PMID:14718172
- SIP3 (Sip3p): null, heterozygous diploid, systematic mutation set PMID:14718172
- YNL184C (uncharacterized protein): null, heterozygous diploid, systematic mutation set PMID:14718172

Phenotype: resistance to chemicals: decreased (omeprazole)
Parent terms: is a resistance to chemicals: decreased
